Organism: Sus scrofa
Source: Gene Ontology annotations
Aspect: molecular function
Evidence codes: IEA electronic annotation

Genes annotated directly (2):
- IL6ST (interleukin 6 cytokine family signal transducer): contributes to, IEA
- LIFR (LIF receptor subunit alpha): contributes to, IEA

GO term: leukemia inhibitory factor receptor activity
Combining with leukemia inhibitory factor (LIF) and transmitting the signal from one side of the membrane to the other to initiate a change in cell activity.
Identifier: GO:0004923
Synonyms: LIF receptor activity
Parent terms: is a ciliary neurotrophic factor receptor activity
